Phenotype: increased pancreatic ductal adenocarcinoma incidence
Species: Mus musculus
Database: Mouse Genome Informatics, Mammalian Phenotype annotations of single-gene genotypes
Description: greater than the expected number of an adenocarcinoma that arises from the pancreatic ducts, occurring in a specific population in a given time period
Identifier: MP:0009151
Parent terms: is a increased pancreas tumor incidence; is a increased adenocarcinoma incidence

Genes whose perturbation gives this phenotype (1):
- Pcsk2 (proprotein convertase subtilisin/kexin type 2): Pcsk2<tm1Dfs>/Pcsk2<tm1Dfs> PMID:24456331
